Myt1l (myelin transcription factor 1-like)
Mus musculus, ChIP-Atlas target genes

Method: ChIP-seq peaks within 1 kb of the transcription start site, averaged over public experiments; at most 1,000 genes are listed

Genes ranked by mean peak score (1000):
Asmt, Trim29, Vmn2r4, Tas2r134, Fanci, Oasl1, Adam5, Trib3, Ilf2, Gpr141, Cxcl5, Ctnna3, Sspn, Rps29, Pak3, Gnl2, Slc38a5, H4c8, Fbxo31, Depdc1a, Acp6, Agbl5, Lilrb4b, Sacm1l, Tpcn2,
AU018091, Cmas, Mynn, Or4a67, Knl1, Mboat1, Rnase4, Ang, Polr3e, Ascl1, Stk3, Avpr1a, Trim34a, Zic4, Slc44a3, Mrpl44, H4f16, Dcpp1, Tdpoz3, Ikzf4, Ppil3, Nif3l1, Slx4ip, Wbp4, Elf1,
Etv3l, Il1b, Igfbp2, Kcnn2, Fxyd1, H2bc6, Mtg1, Stx16, Eif2s3y, Inmt, Alx4, Gas1, Tob2, Ppp6r3, Vgll4, Ap1g1, Fabp6, Wipf2, Yap1, Olfm5, Snorc, Fmc1, Drg2, Akap17b, Cltc,
Sanbr, Slc2a9, Foxp2, 5730455P16Rik, Sfi1, Dpy19l4, Gtf3c3, Tmem229a, Mrpl39, Dytn, H4c1, Lamp5, Ndufs7, Ttc4, Dcpp3, H3c7, H2bc9, Wdr36, Asb2, Chordc1, Alkbh3, Dcaf10, Pou3f2, Retnla, Tmem242,
Exosc2, Cdk5rap1, Lmo3, Ndufs3, Kbtbd4, Pigm, Tlr3, Ints10, Eapp, Proca1, Ndufaf1, Gpm6a, Tatdn3, Nsl1, Mrpl21, Ighmbp2, Ccdc57, Ly6l, Arhgef12, Pex3, Adat2, Eif3f, Cd22, Rad54l2, Banp,
Cnga1, Fuca2, Rbm34, Dmap1, Eif4ebp2, Shank1, Ifna6, Utp3, Fut10, Dus1l, Vps51, Iigp1, Klhdc4, Zfp87, Med23, Lmx1b, Calm1, Mrpl30, Mitd1, Fra10ac1, Trp53rka, Nme1, Spty2d1, Garin1b, Kctd5,
Snrnp27, BC107364, Usp30, Adnp, Gtf2a1l, Cdc16, Lsg1, Coro6, H3c11, H3c4, Dcp1a, Crebzf, Acp2, Tbc1d7, Mrpl1, Zdhhc6, Vti1a, Nvl, Celf2, Rftn2, Wdr11, Wdr25, Wars1, H3c6, Nmnat1,
Lzic, Gfpt2, Prss51, Nup54, Vps13d, Pde4a, Mrps31, Zfp11, H3c15, H3c14, Hsd3b3, Cenpu, Zfp560, Stbd1, Phip, Pabpc5, Chpf2, Ankrd66, Agk, Kmt2d, Prepl, Mphosph10, Mcee, H3c13, H2bc18,
Camkmt, H2bc24, H2bc23, H2ac24, H2ac23, Med4, Ube2j2, Mtf2, Dux, Slc9a1, Rpl29, Trp53rkb, Man2c1, Psmg3, Smg8, Eps15, Rrp15, Ift56, H3c2, Dennd6b, Sf3a3, Meikin, Commd2, Atp6v1h, Vps25,
Hemk1, Rbbp5, Exoc2, Echdc2, Cdk5, Herc6, Defb8, Vgll3, Fam227b, Dtwd1, Cpt1c, Ptpn3, Cpsf1, Chgb, Toporsl, Rnf6, Smarcd2, Cntnap5b, B3gat1, Srek1ip1, Mkrn2, Cwc27, Zc3h6, Psph, Gemin7,
Cct6a, Jsrp1, Zp1, Spout1, Acsf3, Scgn, Kdm2a, Arid1a, Tma16, Rab23, H2-Eb2, Stx18, Proser1, Nhlrc3, Galk2, Cops2, Fam8a1, Insr, H3c10, Tmbim4, En2, Tex14, Sugct, Mplkip, Syt7,
Kansl3, Uspl1, Stau2, Ppp1r11, Mtmr7, Ssc5d, H3f3b, Opa1, Rgcc, Piezo1, Ist1, Ddost, Srsf7, Alox5ap, Nudt15, Rdm1, Npas4, Mlec, Npm2, Ak5, Mterf1b, Klhl20, Gtf2h2, Cnpy3, Mrpl20,
Rapgef1, Trabd2b, Nqo2, Brk1, Vps52, Rps18, Mnat1, H2bc13, H2ac13, Naaa, Edc4, Mterf4, Gcm2, Glra1, Or8g2b, Sppl2a, Dad1, Abhd4, Mtmr9, Zfp668, Zfp646, Dnajc24, Srsf1, Paip1, Mettl9,
Commd5, Kbtbd3, Gtf3c6, Eif1ad, Banf1, Aasdhppt, Pemt, Ccdc91, Polr3a, Ints4, Zfp609, Sav1, Mrpl3, Gnb2, Eif3e, Cnot10, Top3b, Tcea1, Smim8, H3c3, Ndufc2, Antkmt, Zfp13, Asah1, Sdad1,
Cfap298, Gm13285, Elavl2, Zfp827, Tsen15, Stat3, Ppip5k2, Gin1, Anapc5, Bms1, Zcwpw2, Get1, Azi2, Lta4h, Spred1, Rab33b, Polr3b, Ostn, Dynlt2b, Psmf1, Nsfl1c, H2bc4, H2ac6, Postn, Gm13290,
Gm13289, Ap3s2, Rnf149, Pnisr, Txnl4b, Dhx38, Cdiptos, Cdipt, Pus10, Hjurp, A730008H23Rik, Dpagt1, Srp19, Defb46, Mrpl58, Mideas, Ddx47, Rev3l, Slc39a3, Relt, Prrg2, Nosip, Golga3, Smg7, Rpl27,
Mrps18c, Helq, Tefm, Lrriq3, Gm13279, Gm13278, Fpgt, Cacng2, Senp1, Pfkm, Qrich1, Prkra, H2bc12, H2ac12, Rbl2, B4galt7, Zfp768, Nuf2, Aaas, Zcchc4, Prdx1, Jrk, Iqsec3, Gipc1, Chic1,
Map2k5, Sec13, Ptpn21, Adprs, Parva, Cmklr1, Ints6, Dynlt2a2, Dynlt2a3, Ermardl2, Zbtb45, Slamf7, Oxgr1, Or2b11, Ndufa12, Magi2, Kmt5b, Eef1ece2, Eef1akmt4, Alg3, Rgl2, Bcl7a, Ssbp1, Pcbp2, Ints14,
Txn2, Pten, Cstf2t, Zfyve9, Snrpd3, Gucd1, Ctnnb1, Xlr4a, Wdr31, Tab1, Sh3glb1, Gap43, Fam149b, Exosc4, Ecd, Dhx33, Trarg1, Tcte3, Tbl3, Ermard, Dnttip2, Cxxc4, Alox12b, Sgms1, Zfpl1,
Uba5, Myo1h, Cdca5, Acad11, Xrn1, Nol12, Gpc4, Raf1, Nudcd3, Dynll1, Tjp3, Gne, Dclk3, Trmo, Rbsn, Rap2a, Casz1, Btbd8, Ark2n, Scgb2b2, Klhdc2, Calm3, Rab39a, Pxk, Nudt11,
Frg1, Ttc5, Gid4, Epha3, Cdh26, Rpl37, Phf21a, Golga7b, Gm13287, Gm13275, Champ1, Ddx46, Ulk2, Pex14, Atpaf1, Uvssa, Tigar, Tbcd, Sema6a, Kpnb1, Ints12, Gtpbp10, Gstcd, Dnaja4, Sos1,
Nop14, Msantd4, Grk4, Zfp846, Slc35a3, Kdm3b, Gm21258, Gm20736, Gins4, Cd200r4, Mapk8ip2, Krr1, Kcnj4, Psmd6, Cdc42, Snx1, Snai2, Rsl24d1, Ndrg3, Fads2, Arhgap42, Haspin, Gpatch4, Slc39a13, Marchf4,
Eif4e2, Def8, Mtbp, Mrpl13, Matn2, Cox7a1, Cbx4, Trpm7, Tmem222, Spry1, Ndufaf4, Triobp, Stat1, Htra2, Col5a2, Rad51d, Pik3cd, Nol6, Trip4, Trappc8, Sema3g, Ncbp3, Fhl1, Cstf1, Ccdc88a,
Aurka, Abca9, Snrnp200, Rfesd, Rdh14, Prdm15, Pigc, Mthfd2, Kmt2c, Hsp90ab1, 4930558K02Rik, 1810024B03Rik, Smarca2, Psmg1, Prcp, Pih1d2, Nkapd1, Fbxw8, Ddias, Snx19, Psmd3, Mageb3, Lars2, H3c8, Ctdspl2,
C1qbp, Wdr75, Stard3, Insyn2a, Polr1has, Polr1h, Prmt5, Mrpl53, Ints5, Ifi44l, Frg2f1, Foxj3, Vmn1r188, Trappc9, Or4p8, Mill1, Tshz2, Taco1, Rplp0, Rnf187, Nbn, Il6, Fam98b, Acbd6, Vgf,
Ptcd2, Prkacb, Pradc1, Nfat5, Mrps27, Isy1, Hmgxb4, Cct7, Rmp24, Zfp882, Ppp1r9b, Med27, Mapk9, Fam3c, Chrnb2, Bmpr1b, Ybey, Prune2, Mcm3ap, Lnpep, Rpia, Rint1, Mettl25, Gtpbp4, D5Ertd579e,
Ccdc59, Zfp788, Ufl1, Nabp1, Bclaf1, Zkscan2, Zfp518a, Naa50, Lig4, Irak2, Grpel2, Gnal, Fdxacb1, Ankrd40, Abhd13, Cfap68, Zfp433, Vps45, Tyw5, Slc35a1, Mterf1a, Maip1, Ldah, Kmt2a, Klf14,
Gm32687, Fnip2, Eef1akmt2, Clvs1, Chchd5, Cfap20, Ccar2, Trip12, Tbc1d13, Srd5a3, Rexo4, Rbms2, Nell2, Gbe1, Fbxo36, Dhx8, Abca14, 1110038F14Rik, Zmym6, Zfp385a, Spns1, Pigq, Oas1d, Ntsr2, Nipsnap2,
Gpn3, Gaa, Fam216a, Csf2rb2, Uqcc3, Trmt10c, Sfxn3, Gabrd, Ank3, Otud7b, Mdp1, Atxn2l, Appl2, Actl6a, Siglecl2, Tnfaip8, Rrbp1, Rasal2, Pdcd2l, Got2, Gng11, Cpped1, Bcl2l12, Ube2n, Tti2,
Tmem101, Rad23b, Rad1, Matr3, Foxc2, Brix1, Atg101, Ap4e1, Ythdf3, Pold3, Mtnr1a, Lrrc1, Ghr, Ccdc92b, Phospho2, Pcca, Mrpl40, Kdm1a, Invs, Hira, Erp44, Coq10b, Cldn12, Cfap210, Bambi,
Zmpste24, Zfp335, Smarcc2, Nae1, Mrpl12, Ccdc124, Ca7, Atxn7l2, Psmb2, Hpca, Gapvd1, Dffb, Crem, Cep104, Vangl2, Usp3, Rps19bp1, Rnf185, Mmadhc, Dph7, Commd1, Alcam, Tor1aip2, Tor1aip1, Tmem167b,
Thg1l, Terf2, Sema3a, Romo1, Nr4a1, Nfs1, Mtmr6, Il27ra, Eif5, Cd55, Ccdc126, Actr3, Zfp607b, Tut7, Tcf4, Spg11, Snap25, Rgs9, Rab2a, Plch1, Palb2, Pafah2, Nt5dc1, Lrfn2, Itgb3bp,
Htr1a, Gnpda1, Gas2, Eif2b3, Efcab7, Dctn5, Clasp2, Cebpa, Atp5mc3, Zfp398, Wdr37, Ssu72, Smc2, Rabggta, Nnat, Mtif2, Gtf2b, Esyt2, Cops4, Atf6, Smim30, Wdcp, Vps18, Ubr3, Mycbp2,
Mob4, Mob3b, Lrrc59, Cilk1, Cacybp, AW549877, Tnpo1, Slc6a6, Pigo, Nol8, Hnrnph2, Gla, Cenpp, Adra2b, Acly, Tm7sf3, Tbc1d14, Nsmf, Npnt, Mettl24, Lhx3, L3mbtl3, Icam4, Gm13288, Dhx16,
Cgrrf1, U2surp, Rusc1, Gps2, Flt3l, Fbxo11, Disp2, Atad2, Arl14ep, Vamp4, Tsnax, Them4, Mlst8, Gmfb, Ddx56, Ctbp2, Clasp1, Xtbd1, Matcap2, Ube2d3, Srp68, Shmt1, Sar1b, Obi1, Ndufb5,
Mrpl47, Ddx1, Cenps, Casp6, Ago1, 2310057M21Rik, Trmu, Svop, Spop, Rpl36, Pomt1, Neil1, Ndufs1, Eef1b2, Cmc2, Cenpn, Adgrl1, Zfp715, Utp15, Uchl5, Ube2i, Tnpo3, Supt7l, Smad3, Slc4a1ap,
Rptor, Ro60, Pik3c2a, Marcksl1, Gtf2a1, Gdpgp1, G2e3, Dguok, Cib1, Ankra2, Zbtb26, Slc35f4, Rabgap1, Rab29, Mis12, Fbxo22, Dnajb12, Derl2, 1600014C10Rik, Zfp959, Trim41, Thbs3, Slc25a4, Rpl5, Ndufs5,
Maml3, Gtf2h4, Chd9, Zer1, Trappc3, Pde3a, Notch2, Mien1, Cox18, Chchd2, Wwp1, Them6, Tbc1d19, Spsb2, Slco1a5, Pigg, Nsa2, Nppb, Mtx3, Mre11a, Mkrn3, Ltv1, Kiz, H1f4, Gfm2,
Ergic3, Crbn, Cnot6, Chd8, Cav1, Apba1, Ankrd49, 6430550D23Rik, Zscan25, Zfp638, Smc5, Nudt5, Naf1, Mon1a, Hoga1, Guf1, Dnajc16, Cdc123, Ccn3, Cbln2, Alg14, 4930453N24Rik, Zfp90, Trib1, Tep1,
Tbp, Cpq, Cobll1, Wdr70, Tpp2, Sash1, Nle1, Lrfn5, Gosr1, Exoc3, Dhrs13, Csf1, Birc6, Arl15, Ublcp1, Tfam, Tbck, Rps12, Rprm, Prpf18, Poldip3, Narf, Med13, Hcrt, Ermardl1
